depressive disorder
Rattus norvegicus, Rat Genome Database disease ontology annotations

A mood disorder characterized by persistent sadness, emptiness, or irritability and decreased ability to function.

Identifier: DOID:1596
Synonyms: depression; depressive disorders; depressive neuroses; depressive neurosis; depressive syndrome; depressivity
Parent terms: is a mood disorder
Child terms with annotated genes: major depressive disorder (75); Vascular Depression (1)
Evidence codes: IDA direct assay; IEA electronic annotation; IEP expression pattern; IMP mutant phenotype; ISO sequence orthology; ISS sequence or structural similarity

Genes annotated directly (372):
- Abat: IMP PMID:21914462
- Abca4: ISO from ClinVar PMID:10413692
- Abcb4: ISO from ClinVar PMID:17726488
- Abcc6: ISO from ClinVar PMID:10811882
- Abl1: ISO PMID:31396300
- Acads: ISO from ClinVar PMID:25741868
- Acp5: ISO from ClinVar PMID:28492532
- Acsl4: ISO from CTD PMID:15108178
- Adamts2: ISO from ClinVar PMID:28492532
- Adora2a: ISO from CTD PMID:26860412
- Adra1a (adrenoceptor alpha 1A): ISO PMID:19540213
- Adra2a: IMP PMID:20047711
- Agrn: ISO from ClinVar PMID:25741868
- Aire: ISO from ClinVar PMID:18682433
- Alb: ISO from CTD PMID:9029664
- Aldh18a1: ISO from ClinVar PMID:28492532
- Alms1: ISO from ClinVar PMID:25741868
- Alpl: ISO from ClinVar PMID:10679946
- Ank2: ISO from ClinVar PMID:23861362
- Ankrd26: ISO from ClinVar PMID:28492532
- Ankzf1: ISO from ClinVar PMID:28492532
- Apc: ISO from ClinVar PMID:10713886
- App: ISO from ClinVar PMID:11528419
- Atl1 (atlastin GTPase 1): ISO from ClinVar PMID:21336785
- Atm: ISO from ClinVar PMID:15054841
- Atp2a1: ISO from ClinVar PMID:28492532
- Atp5pd: treatment, IDA PMID:25641667
- Atp7b: ISO from ClinVar PMID:18373411
- Atrx: ISO from ClinVar PMID:25741868
- Avpr1b: treatment, IMP PMID:24654684; ISO PMID:26700241
- B4galt7: ISO from ClinVar PMID:28492532
- Bard1: ISO from ClinVar PMID:25741868
- Bax: treatment, IEP PMID:21308783
- Bche: ISO from ClinVar PMID:10446378
- Bcl2l1: treatment, IEP PMID:21308783
- Bdnf: IEP PMID:20920483; IEP PMID:22097208; ISO from CTD PMID:16330021; 1 more | treatment, IDA PMID:32682983; IEP PMID:24128869; IEP PMID:31601968; 6 more
- Becn1: disease progression, ISO PMID:25386878 | treatment, ISO PMID:25386878
- Bicd2: ISO from ClinVar PMID:28492532
- Blm: ISO from ClinVar PMID:25741868
- Brat1: ISO from ClinVar PMID:26467025
- Brca1: ISO from ClinVar PMID:28492532
- Brca2: ISO from ClinVar PMID:12655567
- Brip1: ISO from ClinVar PMID:16280053
- Cacna1g: ISO from ClinVar PMID:25741868
- Cacna1h: ISO from ClinVar PMID:25741868
- Cadm1: ISO from CTD PMID:22113448
- Calhm2: ISS from MouseDO
- Capn3: ISO from ClinVar PMID:14981715
- Cat: ISO PMID:31396300
- Cav1: ISO from ClinVar PMID:25741868
- Ccdc78: ISO from ClinVar PMID:28492532
- Cdh1: ISO from ClinVar PMID:20921021
- Cdh23: ISO from ClinVar PMID:28492532
- Cdk5: treatment, IDA PMID:21682945
- Cebpa: ISO from ClinVar PMID:14726504
- Cftr (CF transmembrane conductance regulator): ISO from ClinVar PMID:11186891
- Chat: IEP PMID:28420875; IMP PMID:28420875
- Chek2: ISO from ClinVar PMID:10617473
- Chrm2 (cholinergic receptor, muscarinic 2): IEP PMID:20830301
- Chrna3: IEP PMID:28420875
- Chrnb3: IEP PMID:28420875; ISO PMID:28420875
- Chrnb4: IEP PMID:28420875
- Clcn1: ISO from ClinVar PMID:10737121
- Cnr2: ISO from CTD PMID:18286196
- Coasy: ISO from ClinVar PMID:25741868
- Col12a1: ISO from ClinVar PMID:25741868
- Col1a1: ISO from ClinVar PMID:11113887
- Col1a2: ISO from ClinVar PMID:12362985
- Col3a1: ISO from ClinVar PMID:17576681
- Col4a1: ISO from ClinVar PMID:17078022
- Col5a1 (collagen type V alpha 1 chain): ISO from ClinVar PMID:25741868
- Col9a1: ISO from ClinVar PMID:28492532
- Cp: ISO from ClinVar PMID:16629161
- Cps1 (carbamoyl-phosphate synthase 1): ISO from ClinVar PMID:21120950
- Cpt2: ISO from ClinVar PMID:10090476
- Crat: ISO from ClinVar PMID:28492532
- Creb1: IEP PMID:26762379 | treatment, IDA PMID:31257291
- Crh: IEP PMID:20860876; ISO from CTD PMID:12438692
- Crhbp: IEP PMID:19631474; ISO PMID:14573312; ISO PMID:21143246
- Crhr1: IEP PMID:20860876
- Crhr2: IEP PMID:20860876
- Crp: ISO PMID:22972567
- Csf3: ISO from CTD PMID:9018096
- Csgalnact1: ISO from ClinVar PMID:28492532
- Cubn: ISO from ClinVar PMID:25741868
- Cyc1: ISO from ClinVar PMID:28492532
- Cyp1a2: IEP PMID:20595028
- Cyp21a1: ISO from ClinVar PMID:12213891
- Cyp2b1: IEP PMID:20595028
- Cyp2c11: IEP PMID:20595028
- Cyp2d1: IEP PMID:20595028
- Cyp2e1 (cytochrome P450, family 2, subfamily e, polypeptide 1): IEP PMID:20595028
- Cyp3a23-3a1: IEP PMID:20595028
- Dbh (dopamine beta-hydroxylase): IEP PMID:19120095
- Dctn1: ISO from ClinVar PMID:28492532
- Def6 (DEF6 guanine nucleotide exchange factor): ISO from ClinVar PMID:28492532
- Disc1 (DISC1 scaffold protein): ISO from CTD PMID:29643356
- Dixdc1: ISO from CTD PMID:27752079
- Dmd: ISO from ClinVar PMID:28492532
- Dnajb6: ISO from ClinVar PMID:25741868
- Dnmt1: ISO from ClinVar PMID:28492532
- Dnmt3a: ISO PMID:20729844; ISO from ClinVar PMID:25741868
- Drd1: IEP PMID:17558292
- Drd2 (dopamine receptor D2): IEP PMID:21596067; ISO PMID:9513185
- Drd5: ISO from CTD PMID:14708030
- Drp2: ISO from ClinVar PMID:25741868
- Dscaml1: ISO from ClinVar PMID:28492532
- Dsp (desmoplakin): ISO from ClinVar PMID:25741868
- Duox2: ISO from ClinVar PMID:25741868
- Dysf: ISO from ClinVar PMID:17698709
- Ears2: ISO from ClinVar PMID:22492562
- Efemp1: ISO from ClinVar PMID:25741868
- Eln: ISO from ClinVar PMID:10942104
- Erbin: ISO from ClinVar PMID:28492532
- Esr2: treatment, IDA PMID:24128867
- Fadd: treatment, IEP PMID:30138765
- Faslg: ISO from ClinVar PMID:28492532
- Fat1 (FAT atypical cadherin 1): ISO from ClinVar PMID:28492532
- Fbn1: ISO from ClinVar PMID:24033266
- Fbn2: ISO from ClinVar PMID:25741868
- Fgf2: ISO from CTD PMID:16861106
- Fgfr1: ISO from CTD PMID:16861106
- Fos: treatment, IEP PMID:34431619
- Fosb: ISO PMID:27494187
- Fth1: ISO from CTD PMID:17063146
- Ftl1: ISO from CTD PMID:17063146
- Gaa: ISO from ClinVar PMID:18414213
- Gabra1: ISO from ClinVar PMID:28492532
- Gabra5: ISO PMID:9267853
- Gabrb1: ISO PMID:21143246
- Gal: treatment, ISO PMID:23639882
- Galr1: treatment, ISO PMID:23639882
- Galr2: treatment, ISO PMID:23639882
- Gamt (guanidinoacetate N-methyltransferase): ISO from ClinVar PMID:24415674
- Gars1: ISO from ClinVar PMID:28492532
- Gata1: IEP PMID:22885997; ISO PMID:22885997; ISO PMID:25340772
- Gata2: ISO from ClinVar PMID:21892162; ISO PMID:25340772
- Gck: ISO from ClinVar PMID:27269892
- Gdnf: ISO PMID:24022000
- Ghrl: ISO from CTD PMID:19272368
- Gins1 (GINS complex subunit 1): ISO from ClinVar PMID:28492532
- Glo1: ISO from CTD PMID:22113448
- Gnb1: ISO from CTD PMID:22113448
- Gnb3: susceptibility, ISO PMID:12634518
- Gpr143: ISO from ClinVar PMID:16704458
- Gpx1: ISO PMID:23707456
- Gpx3: treatment, IEP PMID:33935736
- Gria1: treatment, ISO PMID:32048672
- Gsk3a: ISO from CTD PMID:20357757
- Gsk3b: ISO from CTD PMID:20357757 | treatment, IEP PMID:19815943
- Gucy2e: ISO from ClinVar PMID:10951519
- Hbb-b1 (hemoglobin, beta adult major chain): ISO from ClinVar PMID:11830454
- Hcn4: ISO from ClinVar PMID:25741868
- Hdac5: IEP PMID:24495952
- Hgsnat: ISO from ClinVar PMID:25741868
- Hivep2: ISO from ClinVar PMID:12527760
- Htr1a: ISO PMID:10578452; ISO PMID:21512427
- Htr2a: IEA from GAD PMID:15118671 | treatment, IDA PMID:30628811; IEP PMID:18239281
- Htr3b: susceptibility, ISO PMID:16487942
- Htr7: ISO PMID:16828124; ISO from CTD PMID:21859099
- Ift74: ISO from ClinVar PMID:25741868
- Igf1: ISO PMID:26792039
- Il1b: IEP PMID:15000880; ISO PMID:31396300
- Il1rn: ISO PMID:22427156
- Il6: IEP PMID:23589140; IEP PMID:27106565; ISO from CTD PMID:18458677; 2 more | treatment, ISO PMID:28083615
- Il6r: IEP PMID:23589140
- Ins1: ISO from CTD PMID:34352274
- Jun: IEP PMID:10719210
- Kcna1: ISO from ClinVar PMID:28492532
- Kcnh2: ISO from ClinVar PMID:10973849
- Kcnk2: ISO from CTD PMID:21871532 | susceptibility, ISO PMID:16906152
- Kcnq3: ISO from ClinVar PMID:28492532
- Kctd7: ISO from ClinVar PMID:28492532
- Kdm5c: ISO from ClinVar PMID:19826449
- Kmo: IEP PMID:29217494
- L1cam: IEP PMID:20018220
- Lrsam1: ISO from ClinVar PMID:25741868
- Ltbp2: ISO from ClinVar PMID:28492532
- Lzts1: ISO from ClinVar PMID:28492532
- Man1b1: ISO from ClinVar PMID:24566669
- Man2b1: ISO from ClinVar PMID:28492532
- Map1lc3a: treatment, ISO PMID:25386878
- Mapk1: ISO PMID:21070506
- Mars1: ISO from ClinVar PMID:24103465
- Max: ISO from ClinVar PMID:25741868
- Mc4r: ISO from ClinVar PMID:18559663 | treatment, IMP PMID:18499089
- Med12 (mediator complex subunit 12): ISO from ClinVar PMID:25741868
- Med25 (mediator complex subunit 25): ISO from ClinVar PMID:25527630
- Mfap5: ISO from ClinVar PMID:28492532
- Mfn1: ISO from ClinVar | treatment, ISO PMID:22244747
- Mfn2: ISO from ClinVar PMID:28492532 | treatment, IEP PMID:22244747
- Mgme1: ISO from ClinVar PMID:25058219
- Mif: ISO from CTD PMID:20177408
- Mir382 (microRNA 382): treatment, IEP PMID:32982244
- Mitf: ISO from ClinVar PMID:25741868
- Mlh1: ISO from ClinVar PMID:25741868
- Mme: ISO from ClinVar PMID:25741868
- Mogs: ISO from ClinVar PMID:25741868
- Mpdz: ISO from ClinVar PMID:28492532
- Mpv17: ISO from ClinVar PMID:23714749
- Mpz: ISO from ClinVar PMID:12805115
- Mrpl3: ISO from ClinVar PMID:28492532
- Mrpl44: ISO from ClinVar PMID:28492532
- Mrtfa: ISO from ClinVar PMID:28492532
- Msh2: ISO from ClinVar PMID:25741868
- Msh3: ISO from ClinVar PMID:25741868
- Msh6: ISO from ClinVar PMID:17531815
- Msl3: ISO from ClinVar PMID:25741868
- Msto1: ISO from ClinVar PMID:25741868
- mt-Co2: ISO PMID:31396300
- Mthfr: ISO from CTD PMID:17074966
- Mutyh: ISO from ClinVar PMID:11818965
- Myh11 (myosin heavy chain 11): ISO from ClinVar PMID:25741868
- Myh6: ISO from ClinVar PMID:28492532
- Myh7: ISO from ClinVar PMID:12820698
- Myo1e: ISO from ClinVar PMID:28492532
- Nadk2: ISO from ClinVar PMID:28492532
- Nars2: ISO from ClinVar PMID:28492532
- Ncam1: treatment, IEP PMID:29217494
- Ndufaf7 (NADH:ubiquinone oxidoreductase complex assembly factor 7): ISO from ClinVar PMID:25741868
- Ndufb7: susceptibility, IEP PMID:22311638
- Neb: ISO from ClinVar PMID:25741868
- Nefh (neurofilament heavy chain): ISO from ClinVar PMID:17576681
- Nefl: IEP PMID:17683840
- Nexmif: ISO from ClinVar PMID:28492532
- Nf1: ISO from ClinVar PMID:10678181
- Nfkb1: ISO PMID:31396300
- Ngf (nerve growth factor): IEP PMID:19129380
- Ngfr: ISO PMID:15274039
- Nlrp12: ISO from ClinVar PMID:28492532
- Nlrp3: ISO from ClinVar PMID:11687797
- Nod2: ISO from ClinVar PMID:11385576
- Nos1: ISO from CTD PMID:17854383 | treatment, IDA PMID:20571741
- Nos1ap: treatment, IDA PMID:19587612
- Notch1: ISO from ClinVar PMID:28492532
- Notch3 (notch receptor 3): ISO from ClinVar PMID:11102981
- Nppc: ISO PMID:35642741
- Npr2: ISO from ClinVar PMID:28492532
- Npy (neuropeptide Y): IEP PMID:22406386; ISO PMID:14757324; ISO from CTD PMID:17572454 | treatment, IDA PMID:19623606
- Npy1r: IMP PMID:17265460; ISO from CTD PMID:9729278 | treatment, IDA PMID:19623606; IDA PMID:21803058
- Npy2r: treatment, IMP PMID:21803058
- Nqo1: treatment, IEP PMID:28763303
- Nr3c1: IEP PMID:21837980; IMP PMID:31329100; ISO from CTD PMID:14708030 | treatment, IEP PMID:27221032; IEP PMID:32982244
- Nr3c1<em1Jhrmn>: IMP PMID:31329100
- Nrxn1: ISO from ClinVar PMID:25741868
- Nthl1: ISO from ClinVar PMID:25741868
- Ntrk1: ISO from ClinVar PMID:25741868
- Ntrk2: IEP PMID:22097208; ISO PMID:20956301 | treatment, IEP PMID:31601968; IEP PMID:31660632; IEP PMID:32578646; 4 more
- Nts: ISO PMID:35642741
- Ogdhl: ISO from ClinVar PMID:28017472
- Oprk1: severity, ISO PMID:37177778
- Oprm1: ISO PMID:21143246
- Oxtr: susceptibility, ISO PMID:27818356; ISO PMID:28024273
- P3h1: ISO from ClinVar PMID:25741868
- Pacs1: ISO from ClinVar PMID:28492532
- Pah: ISO from ClinVar PMID:11486900
- Panx1: ISO PMID:35642741
- Pawr: IEP PMID:21596067
- Pc: ISO from ClinVar PMID:28492532
- Pde4d: IMP PMID:22487514
- Pdgfb (platelet derived growth factor subunit B): ISO from ClinVar PMID:25741868
- Pdgfra: ISO from ClinVar PMID:25741868
- Pdyn: IMP PMID:24816773
- Phip: ISO from ClinVar PMID:16199547
- Pik3cd: ISO from ClinVar PMID:25741868
- Pik3r2: ISO from ClinVar PMID:28492532
- Pitrm1: ISO from ClinVar PMID:25741868
- Pla2g2a: ISO PMID:22331023
- Plcg2: ISO from ClinVar PMID:25741868
- Plekhg5: ISO from ClinVar PMID:28492532
- Pnkp (polynucleotide kinase 3'-phosphatase): ISO from ClinVar PMID:17576681
- Pnpo: ISO from ClinVar PMID:17216302
- Pnpt1: ISO from ClinVar PMID:24088041
- Pole: ISO from ClinVar PMID:24033266
- Polg: ISO from ClinVar PMID:11431686
- Pomc: ISO from CTD PMID:18201294
- Pomt2: ISO from ClinVar PMID:28492532
- Pon1: ISO from CTD PMID:19272368
- Ppp1r1b: treatment, IDA PMID:27457507
- Ppp2r5c: ISO from ClinVar PMID:25741868
- Prdm16: ISO from ClinVar PMID:24033266
- Prep: IEP PMID:17415460
- Prkar1a: ISO from ClinVar PMID:25741868
- Prl: ameliorates, ISO PMID:3757769
- Prnp: ISO from ClinVar PMID:25741868
- Prph2: ISO from ClinVar PMID:11139241
- Prx (periaxin): ISO from ClinVar PMID:28492532
- Psmg2: ISO from ClinVar PMID:28492532
- Ptch1: ISO from ClinVar PMID:25741868
- Ptgs2: ISO from CTD PMID:19356723
- Pycr1: ISO from ClinVar PMID:25741868
- Rapsn: ISO from ClinVar PMID:12651869
- Rb1: ISO from ClinVar PMID:25741868
- Recql: ISO from ClinVar PMID:28492532
- Reln: ISO from CTD PMID:14708030; ISO from ClinVar PMID:25741868
- Ren: ISO PMID:29960014
- Rhoa: ISO from ClinVar PMID:25741868
- Rnf103: IDA PMID:11071867
- Rpgrip1l: ISO from ClinVar PMID:28492532
- Ryr1: ISO from ClinVar PMID:25741868
- Ryr2: ISO from ClinVar PMID:23861362
- S100a10 (S100 calcium binding protein A10): IDA PMID:21682946; IEP PMID:21682946; ISO from CTD PMID:21682946
- S100b: IEP PMID:21843601
- Samd9l: ISO from ClinVar PMID:28492532
- Scn10a: ISO from ClinVar PMID:28492532
- Scn11a: ISO from ClinVar PMID:16199547
- Scn4a: ISO from ClinVar PMID:1310898
- Scn5a: ISO from ClinVar PMID:24631775
- Scn8a: ISO from ClinVar PMID:25741868
- Scn9a: ISO from ClinVar PMID:28492532
- Sdhd: ISO from ClinVar PMID:25741868
- Selp: ISO from CTD PMID:25451969
- Septin9: ISO from ClinVar PMID:16186812
- Serpina1: ISO from ClinVar PMID:10194472
- Setd5: ISO from ClinVar PMID:25741868
- Slc18a2: ISO PMID:17898223
- Slc2a10: ISO from ClinVar PMID:17935213
- Slc39a13: ISO from ClinVar PMID:28492532
- Slc5a7 (solute carrier family 5 member 7): ISO PMID:28420875
- Slc6a1: ISO from ClinVar PMID:28492532
- Slc6a2: IEP PMID:18800064; ISO from ClinVar
- Slc6a4: IMP PMID:18295409; ISO from CTD PMID:12898347; ISO PMID:20808944; 2 more | severity, ISO PMID:22134442; ISO PMID:30582858 | susceptibility, ISO PMID:23096047 | treatment, ISO PMID:20664233
- Slc6a4<m1Hubr>: IMP PMID:18295409
- Slx4 (SLX4 structure-specific endonuclease subunit): ISO from ClinVar PMID:21240277
- Smad3: ISO from ClinVar PMID:25741868
- Snap25: ISO from CTD PMID:14708030
- Snca: IEP PMID:18800064; ISO PMID:19198857
- Sncg: IEP PMID:18800064
- Sod1: ISO from CTD PMID:19605942
- Spata7: ISO from ClinVar PMID:25741868
- Spg11 (SPG11 vesicle trafficking associated, spatacsin): ISO from ClinVar PMID:25741868
- Spink1: ISO from ClinVar PMID:10691414
- Spop: ISO from ClinVar PMID:25741868
- Stat1 (signal transducer and activator of transcription 1): ISO from ClinVar PMID:28492532
- Stat3: ISO PMID:31396300
- Stk11: ISO from ClinVar PMID:24033266
- Stk33: ISO PMID:35642741
- Stk4: ISO from ClinVar PMID:22174160
- Suclg2: ISO from ClinVar PMID:28492532
- Syn1: ISO from ClinVar PMID:25741868
- Syne2: ISO from ClinVar PMID:28492532
- Synj1: ISO from ClinVar PMID:28492532
- Tbk1: ISO from ClinVar PMID:25700176
- Tcap: ISO from ClinVar PMID:16911908
- Tert: ISO from ClinVar PMID:28492532
- Tg: ISO from CTD PMID:30373627
- Tgfb2: ISO from ClinVar PMID:22772368
- Tgfbr1: ISO from ClinVar PMID:25741868
- Tgfbr2: ISO from ClinVar PMID:21270064
- Th: IEP PMID:24495952
- Tmem126b (transmembrane protein 126B): ISO from ClinVar PMID:25741868
- Tmem127: ISO from ClinVar PMID:20154675
- Tph1 (tryptophan hydroxylase 1): IEP PMID:24495952; ISO PMID:16165107; ISO PMID:17134762
- Tph2: IEP PMID:29625215; ISO from CTD PMID:17950541 | treatment, IEP PMID:36842645; ISO PMID:23639882; ISO PMID:37716030
- Trem1: treatment, IEP PMID:32009956
- Trpv4: ISO from ClinVar PMID:25741868
- Tsc2: ISO from ClinVar PMID:25741868
- Ttn: ISO from ClinVar PMID:25589632
- Tubb4a: ISO from ClinVar PMID:25741868
- Twnk: ISO from ClinVar PMID:11431692
- Ung (uracil-DNA glycosylase): ISO from ClinVar PMID:17029639
- Uqcrb: IEP PMID:22311638
- Vars2: ISO from ClinVar PMID:28492532
- Vps13b: ISO from ClinVar PMID:28492532
- Vrk1: ISO from ClinVar PMID:18414213
- Whrn: ISO from ClinVar PMID:21569298
- Wrn: ISO from ClinVar PMID:25741868
- Wwox: ISO from ClinVar PMID:28492532
- Xirp2: ISO PMID:35642741
- Xylt2: ISO from ClinVar PMID:26027496
- Zbtb20: ISO from ClinVar PMID:25741868
- Zfp469: ISO from ClinVar PMID:28492532

Genes annotated directly: ISO from ClinVar (32):
- Ash1l (ASH1 like histone lysine methyltransferase)
- Atp13a2 (ATPase cation transporting 13A2)
- B4galnt1 (beta-1,4-N-acetyl-galactosaminyl transferase 1)
- Baz2b (bromodomain adjacent to zinc finger domain, 2B)
- Cacna1a (calcium voltage-gated channel subunit alpha1 A)
- Coq8b (coenzyme Q8B)
- Csnk2b (casein kinase 2 beta)
- Ddhd1 (DDHD domain containing 1)
- Ddx3x (DEAD-box helicase 3, X-linked)
- Gabra6 (gamma-aminobutyric acid type A receptor subunit alpha6)
- Galnt2 (polypeptide N-acetylgalactosaminyltransferase 2)
- Gfap (glial fibrillary acidic protein)
- Hnrnpu (heterogeneous nuclear ribonucleoprotein U)
- Kcnq5 (potassium voltage-gated channel subfamily Q member 5)
- Lrpprc (leucine-rich pentatricopeptide repeat containing)
- Ltbp4 (latent transforming growth factor beta binding protein 4)
- Mdn1 (midasin AAA ATPase 1)
- mt-Cytb (cytochrome b, mitochondrial)
- mt-Nd1 (NADH dehydrogenase 1, mitochondrial)
- Ophn1 (oligophrenin 1)
- Pnpla3 (patatin like domain 3, 1-acylglycerol-3-phosphate O-acyltransferase)
- Prkg1 (protein kinase cGMP-dependent 1)
- Pten (phosphatase and tensin homolog)
- Shank3 (SH3 and multiple ankyrin repeat domains 3)
- Sirt5 (sirtuin 5)
- Stag2 (STAG2 cohesin complex component)
- Syne4 (spectrin repeat containing nuclear envelope family member 4)
- Tanc2 (tetratricopeptide repeat, ankyrin repeat and coiled-coil containing 2)
- Tcf4 (transcription factor 4)
- Triobp (TRIO and F-actin binding protein)
- Unc13a (unc-13 homolog A)
- Wdr81 (WD repeat domain 81)

Shown not to apply (2):
- Avpr1b : no association, ISO PMID:23068076
- Cdk5r1 (cyclin-dependent kinase 5 regulatory subunit 1): IEP PMID:21682945

Further genes annotated to more specific terms (49):
- Adcy3 (adenylate cyclase 3)
- Apoa1 (apolipoprotein A1)
- Apoa4 (apolipoprotein A4)
- Arrb1 (arrestin, beta 1)
- Atosb (atos homolog B)
- Ca1 (carbonic anhydrase 1)
- Cacna1c (calcium voltage-gated channel subunit alpha1 C)
- Calm2 (calmodulin 2)
- Cntnap2 (contactin associated protein 2)
- Crtc1 (CREB regulated transcription coactivator 1)
- Ctnnd2 (catenin delta 2)
- Cyp2d4 (cytochrome P450, family 2, subfamily d, polypeptide 4)
- Dgka (diacylglycerol kinase, alpha)
- Dusp1 (dual specificity phosphatase 1)
- Edn1 (endothelin 1)
- Eif4b (eukaryotic translation initiation factor 4B)
- Fkbp5 (FKBP prolyl isomerase 5)
- Foxp2 (forkhead box P2)
- Frem3 (FRAS1 related extracellular matrix 3)
- Gabrd (gamma-aminobutyric acid type A receptor subunit delta)
- Gad1 (glutamate decarboxylase 1)
- Gad2 (glutamate decarboxylase 2)
- Galr3 (galanin receptor 3)
- Hap1 (huntingtin-associated protein 1)
- Hspa1a (heat shock protein family A (Hsp70) member 1A)
- Hspa1b (heat shock protein family A (Hsp70) member 1B)
- Hspa1l (heat shock protein family A (Hsp70) member 1 like)
- Htr1b (5-hydroxytryptamine receptor 1B)
- Htr2c (5-hydroxytryptamine receptor 2C)
- Ifi44l (interferon-induced protein 44-like)
- Il10 (interleukin 10)
- Il2 (interleukin 2)
- Il3 (interleukin 3)
- Il5 (interleukin 5)
- Isg15 (ISG15 ubiquitin-like modifier)
- Marcks (myristoylated alanine rich protein kinase C substrate)
- Mc1r (melanocortin 1 receptor)
- Morc1 (MORC family CW-type zinc finger 1)
- Mpo (myeloperoxidase)
- Nr4a1 (nuclear receptor subfamily 4, group A, member 1)
- Nrg1 (neuregulin 1)
- Psme1 (proteasome activator subunit 1)
- Raph1 (Ras association (RalGDS/AF-6) and pleckstrin homology domains 1)
- Serpine1 (serpin family E member 1)
- Sod2 (superoxide dismutase 2)
- Tac1 (tachykinin, precursor 1)
- Tent5a (terminal nucleotidyltransferase 5A)
- Tlr7 (toll-like receptor 7)
- Xdh (xanthine dehydrogenase)
